Organism: Homo sapiens
Source: Enrichr library Virus-Host PPI P-HIPSTer 2020
Set type: human proteins that interact, or are predicted to interact, with a virus or viral protein
Resource: http://phipster.org/

Genes (42):
- SRPX (sushi repeat containing protein X-linked)
- CFHR5 (complement factor H related 5)
- ICAM4 (intercellular adhesion molecule 4 (Landsteiner-Wiener blood group))
- STAT1 (signal transducer and activator of transcription 1)
- CSMD1 (CUB and Sushi multiple domains 1)
- ICAM5 (intercellular adhesion molecule 5)
- FN1 (fibronectin 1)
- EP300 (EP300 lysine acetyltransferase)
- YWHAG (tyrosine 3-monooxygenase/tryptophan 5-monooxygenase activation protein gamma)
- SVEP1 (sushi, von Willebrand factor type A, EGF and pentraxin domain containing 1)
- C4BPA (complement component 4 binding protein alpha)
- SRPX2 (sushi repeat containing protein X-linked 2)
- TPO (thyroid peroxidase)
- STAT3 (signal transducer and activator of transcription 3)
- SELP (selectin P)
- YWHAB (tyrosine 3-monooxygenase/tryptophan 5-monooxygenase activation protein beta)
- SFN (stratifin)
- SRC (SRC proto-oncogene, non-receptor tyrosine kinase)
- CFH (complement factor H)
- YWHAZ (tyrosine 3-monooxygenase/tryptophan 5-monooxygenase activation protein zeta)
- ICAM1 (intercellular adhesion molecule 1)
- YWHAE (tyrosine 3-monooxygenase/tryptophan 5-monooxygenase activation protein epsilon)
- CSNK2A1 (casein kinase 2 alpha 1)
- ICAM2 (intercellular adhesion molecule 2)
- CSMD2 (CUB and Sushi multiple domains 2)
- CD8A (CD8 subunit alpha)
- SEZ6L2 (seizure related 6 homolog like 2)
- VCAM1 (vascular cell adhesion molecule 1)
- YWHAQ (tyrosine 3-monooxygenase/tryptophan 5-monooxygenase activation protein theta)
- CSMD3 (CUB and Sushi multiple domains 3)
- SUSD1 (sushi domain containing 1)
- BAG3 (BAG cochaperone 3)
- C2 (complement C2)
- NPM1 (nucleophosmin 1)
- YWHAH (tyrosine 3-monooxygenase/tryptophan 5-monooxygenase activation protein eta)
- CFHR4 (complement factor H related 4)
- GRB2 (growth factor receptor bound protein 2)
- CFB (complement factor B)
- CD46 (CD46 molecule)
- CD55 (CD55 molecule (Cromer blood group))
- APP (amyloid beta precursor protein)
- SELE (selectin E)

Gene set: Coxsackievirus A13 vp2
